Disease: prediabetes syndrome
Species: Drosophila melanogaster
Database: Alliance of Genome Resources disease annotations
Description: A glucose metabolism disease that is characterized by blood glucose levels are high, but not high enough to be classified as type 2 diabetes.
Identifier: DOID:11716
Synonyms: prediabetes; prediabetic state; prediabetic states
Parent terms: is a glucose metabolism disease; is a diabetes mellitus
Evidence codes: IEA electronic annotation

Associated genes (23):
- fzo (fuzzy onions): marker via orthology, IEA based on Mfn2 (Rno)
- Spn55B (Serpin 55B): marker via orthology, IEA based on Agt (Rno)
- Spn31A (Serpin 31A): marker via orthology, IEA based on Agt (Rno)
- Marf (Mitochondrial assembly regulatory factor): marker via orthology, IEA based on Mfn2 (Rno)
- Ae2 (Anion exchanger 2): marker via orthology, IEA based on Slc4a2 (Rno)
- Irk1 (Inwardly rectifying potassium channel 1): marker via orthology, IEA based on Kcnj11 (Rno)
- srl (spargel): marker via orthology, IEA based on Ppargc1a (Rno)
- Spn28B (Serpin 28B): marker via orthology, IEA based on Agt (Rno)
- Spn42Dc (Serpin 42Dc): marker via orthology, IEA based on Agt (Rno)
- nec (necrotic): marker via orthology, IEA based on Agt (Rno)
- Spn27A (Serpin 27A): marker via orthology, IEA based on Agt (Rno)
- Spn28Da (Serpin 28Da): marker via orthology, IEA based on Agt (Rno)
- Dif (Dorsal-related immunity factor): marker via orthology, IEA based on Relb (Rno)
- Ndae1 (Na[+]-driven anion exchanger 1): marker via orthology, IEA based on Slc4a8 (Rno)
- Spn88Eb (Serpin 88Eb): marker via orthology, IEA based on Agt (Rno)
- Spn88Ea (Serpin 88Ea): marker via orthology, IEA based on Agt (Rno)
- Spn28F (Serpin 28F): marker via orthology, IEA based on Agt (Rno)
- Spn38F (Serpin 38F): marker via orthology, IEA based on Agt (Rno)
- Spn47C (Serpin 47C): marker via orthology, IEA based on Agt (Rno)
- Spn42Dd (Serpin 42Dd): marker via orthology, IEA based on Agt (Rno)
- IA-2 (IA-2 protein tyrosine phosphatase): implicated via orthology, IEA based on PTPRN2 (Hsa)
- Spn53F (Serpin 53F): marker via orthology, IEA based on Agt (Rno)
- Spn43Aa (Serpin 43Aa): marker via orthology, IEA based on Agt (Rno)
